Organism: Homo sapiens
Source: Harmonizome dataset GO Cellular Component Annotations 2015
Set type: cellular component

Genes (7):
SNRPD3 SNRPG SNRPE SNRPF LSM11 LSM10 SNRPB

Gene list: u7 snrnp
A ribonucleoprotein complex that contains the U7 snRNA and is required for the 3'-end processing of replication-dependent histone pre-mRNAs. (Gene Ontology, GO_0005683)
Link: http://amigo.geneontology.org/amigo/term/GO:0005683
